Inflammatory cancer‐associated fibroblast (iCAF), Pancreas, Pancreatic Cancer
Homo sapiens, CellMarker 2.0

Papers: Refining the Molecular Framework for Pancreatic Cancer with Single-cell and Spatial Technologies. Clinical cancer research : an official journal of the American Association for 2021 (PMID 33653818)
Tissue: Pancreas
Condition: Pancreatic Cancer

Marker genes (4):
- CFD (complement factor D): review (PMID 33653818)
- DPT (dermatopontin): review (PMID 33653818)
- LMNA (lamin A/C): review (PMID 33653818)
- PDGFRA (platelet derived growth factor receptor alpha): review (PMID 33653818)
